GO term: kidney epithelium development
Species: Mus musculus
Database: Gene Ontology annotations
Description: The process whose specific outcome is the progression of an epithelium in the kidney over time, from its formation to the mature structure. An epithelium is a tissue that covers the internal or external surfaces of an anatomical structure.
Identifier: GO:0072073
Parent terms: is a epithelium development; part of kidney development
Child terms with annotated genes: nephron epithelium development (125); renal vesicle development (14); mesonephric epithelium development (105); nephric duct development (18); metanephric epithelium development (26)
Aspect: biological process
Evidence codes: IEA electronic annotation; IEP expression pattern; IMP mutant phenotype; ISO sequence orthology; ISS sequence or structural similarity

Genes annotated directly (3):
- Kank2 (KN motif and ankyrin repeat domains 2): involved in, ISS; IEA; ISO
- Pax8 (paired box 8): involved in, IEP PMID:1723950
- Sall1 (spalt like transcription factor 1): involved in, IMP PMID:16839447

Further genes annotated to more specific terms (159):
Cer1 Mir216a Cd44 Wnt6 Fgfr1 Gzf1 Epha7 Edn1 Slc22a6 Gli3 Notch1 Smad9 Hnf1b Pdgfb Hes1 Cited1 Wnt1 Vcan Myc Efnb2 Smad4 Pspn Klhl3 Ext1 Sdc4
Gpc3 Wnt7b Aqp11 Sox8 Heyl Agt Greb1l Asxl1 Slit2 Shh Ednra Grem1 Foxc1 Adamts16 Tgfb1 Ptch1 Ptpro Pgf Podxl Fgf1 Wnt11 Cd34 Foxc2 Ctns Npnt
Foxj1 Six1 Sfrp1 Fgf2 Hes5 Notch2 Pecam1 Pkd2 Sim1 Bcl2 Hs2st1 Hoxa11 Gdf6 Mir217 Umod Fat4 Cat Magi2 Epha4 Fgfr2 Fgf8 Nog Dlg1 Dchs2 Hey1
Bmp7 Crlf1 Dspp Gdf11 Gdnf Hoxd11 Slc22a1 Prom1 Lgr4 Fmn1 Pkd1 Irx1 Smad3 Tsc2 Arg2 Ampd2 Wnt9b Smad7 Lamb2 Calb1 Six2 Myo1e Rarb Ctnnbip1 Lama5
Bdnf Hs3st3b1 Osr1 Cxcr2 Ilk Tcf21 Dll1 Irx3 Smad1 Gsta3 Kif26b Tfap2b Eya1 Epcam Wnt4 Rara Lzts2 Aqp1 Tacstd2 Klf15 Bmper Robo2 Gata3 Pax2 Basp1
Abcc2 Ret Nphs2 Mef2c Dchs1 Cd2ap Commd5 Tshz3 Smad5 Irx2 Nphs1 Iqgap1 Lhx1 Bmp4 Tmem59l Spry1 Bmp2 Smad6 Foxd1 Pou3f3 Smo Hs3st3a1 Wnk4 Wt1 Sox9
Ctnnb1 Pbx1 Acat1 Jag1 Mir216b Timeless Mtss1 Cd24a Smad2
